GO term: intracellular potassium ion homeostasis
Species: Mus musculus
Database: Gene Ontology annotations
Description: A homeostatic process involved in the maintenance of a steady state level of potassium ions within a cell.
Identifier: GO:0030007
Synonyms: cellular potassium ion homeostasis
Parent terms: is a intracellular monoatomic cation homeostasis; is a potassium ion homeostasis
Aspect: biological process
Evidence codes: IBA biological aspect of ancestor; IEA electronic annotation; IMP mutant phenotype; ISO sequence orthology; NAS non-traceable author statement

Genes annotated directly (10):
- Atp1a3 (ATPase, Na+/K+ transporting, alpha 3 polypeptide): involved in, IBA; ISO
- Bsnd (barttin CLCNK type accessory beta subunit): involved in, NAS PMID:11734858
- Camk2d (calcium/calmodulin-dependent protein kinase II, delta): involved in, ISO
- Kcnj13 (potassium inwardly-rectifying channel, subfamily J, member 13): involved in, IEA; ISO
- Kcnma1 (potassium large conductance calcium-activated channel, subfamily M, alpha member 1): involved in, ISO
- Kctd7 (potassium channel tetramerisation domain containing 7): involved in, IMP PMID:27742667
- Prkaca (protein kinase, cAMP dependent, catalytic, alpha): acts upstream of or within, ISO | involved in, IEA; ISO
- Slc12a2 (solute carrier family 12, member 2): acts upstream of or within, IMP (occurs in astrocyte of the cerebral cortex; occurs in cerebral cortex) PMID:11940530
- Ywhae (tyrosine 3-monooxygenase/tryptophan 5-monooxygenase activation protein, epsilon polypeptide): acts upstream of or within, ISO | involved in, IEA; ISO
- Znrf2 (zinc and ring finger 2): acts upstream of or within, ISO

Genes annotated directly: involved in, IBA; IEA; ISO (5):
- Atp1a1 (ATPase, Na+/K+ transporting, alpha 1 polypeptide)
- Atp1a2 (ATPase, Na+/K+ transporting, alpha 2 polypeptide)
- Atp1b1 (ATPase, Na+/K+ transporting, beta 1 polypeptide)
- Atp1b2 (ATPase, Na+/K+ transporting, beta 2 polypeptide)
- Atp1b3 (ATPase, Na+/K+ transporting, beta 3 polypeptide)

Genes annotated directly: involved in, IBA (4):
Atp1a4 Atp4b Atp4a Atp12a
